# Hydroxycamptothecin (HCPT)

Organism: Homo sapiens
Source: miEAA, SM2miR mature

microRNAs (35):
- hsa-miR-10a-5p
- hsa-miR-1246
- hsa-miR-1271-5p
- hsa-miR-135a-3p
- hsa-miR-138-2-3p
- hsa-miR-142-3p
- hsa-miR-181a-2-3p
- hsa-miR-193b-5p
- hsa-miR-1972
- hsa-miR-1973
- hsa-miR-200b-3p
- hsa-miR-204-5p
- hsa-miR-216b-5p
- hsa-miR-224-3p
- hsa-miR-23b-5p
- hsa-miR-299-3p
- hsa-miR-29b-1-5p
- hsa-miR-335-3p
- hsa-miR-361-3p
- hsa-miR-370-3p
- hsa-miR-371a-5p
- hsa-miR-3907
- hsa-miR-3940-3p
- hsa-miR-4257
- hsa-miR-4327
- hsa-miR-454-5p
- hsa-miR-503-5p
- hsa-miR-543
- hsa-miR-572
- hsa-miR-630
- hsa-miR-636
- hsa-miR-658
- hsa-miR-758-3p
- hsa-miR-770-5p
- hsa-miR-892b
